Organism: Homo sapiens
Source: Harmonizome dataset Heiser et al., PNAS, 2011 Cell Line Gene Expression Profiles
Set type: cell line
Association: gene-cell line associations by differential expression of gene across cell lines
Measurement: gene expression by microarray

High expression (1346):
GPC3 KLK11 SNCG SORCS1 CTBP1 ADAM8 VILL CALCRL CHN2 PISD CHRM2 JAM3 MMRN2 INS FGFR3 LDLRAP1 SLC30A2 GABBR2 TNNT3 NXPH4 CDH7 ARID3A SOX5 COXFA4L2 ARHGAP6
UGT2B28 SIM2 TAS1R3 DLK1 LDB3 GPR35 ARL15 NFATC4 CAPN9 TRIM49 MAT1A RHOH EIF4EBP2 TBC1D20 GATA2 NOXO1 NRK SLC13A3 ADAM28 BANK1 CCNJ HSD11B2 SLC39A4 GABRA3 SHMT2
MVK NAT14 ZDHHC3 IDUA ABHD12 KCNK9 TMEM129 ST8SIA6 MAEA BRD3 DDX46 SLC11A2 CDK8 CRTC1 MIGA2 IGSF9B MKNK2 RPN1 CORO2A LRPAP1 TSEN2 TMEM184B NAGK IPMK KMT5C
ATP13A1 MAGEB18 IDI1 MAP3K3 ZNF444 CLDN12 ABCC5 BIK KIFBP UNC50 NSD2 ANKRD17 DICER1 VPS26A GABRA2 KAZALD1 OXGR1 TACC3 LETM1 H19 FGFRL1 TMEM175 MAN1C1 LRRC56 KLHL26
CFAP53 PLEKHH2 SLC5A6 ADGRG6 TNKS2 REV1 COX18 SOX2 PCSK2 TPP1 ZNF365 WDTC1 EIF5B SIRPA CD226 FZD4 CENPH ELMO2 SOCS6 GIMAP2 SH2D4A PLXND1 MFAP2 LAMA5 KRTAP19-7
SH3TC1 FBN3 SGMS1 LCOR DCP2 RNF41 ESPL1 NUAK1 GBA3 ARL5B PAPSS2 ARSB NT5DC2 ANKRA2 PLAGL2 BCL2L2 HMGCR OR4P4 LARGE2 INHBE SLC44A4 RETREG1 SCAMP4 CHAC1 HEXB
ZDHHC12 RDH16 CDS1 RBM23 RAB39B UEVLD SIX3 MKX MBOAT2 CHD1 LMBR1L SCAMP1 ALAD CASQ1 LMAN1 TM9SF4 SLBP SLC37A1 HES6 ACVR2B RAPGEF5 GRM4 TDH TESC PNN
CSTF2T PDE7A SH3GLB2 TMEM161B YTHDC1 ADAMTSL3 PRKAA2 NANOGP1 SLCO2A1 SLC9A1 NR2F1 CAPS STXBP6 TENT2 GALE GALNT12 DNAJA2 MRFAP1L1 EMID1 UGT2B11 FAM9C CTTNBP2 GP2 LRP10 HM13
RNF38 NKX2-2 GDF11 CASP3 KLK13 BTRC RTTN CRLF1 PIP5K1B SLC5A1 SLAIN2 CNNM3 ERP29 DSC1 GLRX LHFPL3 RPH3AL PSMD5 TMEM127 MDGA2 VPS33A PCDHA5 DNAJB9 GPR162 CROT
SMTNL2 CSF2RB CSPG5 GPT2 KCNJ12 EIF4G2 NAGA AKT1 MPHOSPH6 OR11H4 HAVCR1 TMEM87A MMP15 SRPK3 DLGAP1 NME6 RNF170 SGPL1 LAMB2 TBC1D14 VPS35 CD3G PLCL2 PRKCH XKR8
MYCN PAX7 DCHS2 ELF5 SLC35D1 SP8 MC5R KLF4 SGCD H1-5 NEK3 CNNM1 TRIM62 CDC25A THBS3 CREB3L1 BZW2 UPF1 EFS LCORL SLCO4C1 ULK1 CYB561 GHITM SANBR
BICDL1 SLC30A7 ENPP5 KRTAP6-2 HMGCS1 PCDH1 CENPB SBF1 LNPEP CYP2E1 SLC29A3 DIP2C NHERF2 ZFYVE16 SMPD3 TPPP3 ABCC11 SMARCC1 STK40 MFNG MARCHF1 RAI2 CYP4Z1 SLC35B4 SLC26A4
RIOK2 DNAI1 TNS1 LEPROTL1 CDH23 NR6A1 ZBED5 IGFBPL1 ABCB9 ZBTB6 CAMKK1 PFKFB4 EPHA4 FCHO2 ATP6V0E1 ADM2 STAP2 HECTD2 FCER1G ZNF367 SPRED2 DPYSL5 MMAB PDE3B ROR2
SLITRK6 PSD2 CCN5 MTMR1 BMP4 KGD4 HEY1 ZNF423 MRPL30 TM9SF1 RAPGEF3 HOOK3 SEMG1 ARRDC3 PIP LYSMD3 CARD9 RAB9B SH3BP1 RDH11 NLRP5 RASAL1 EDEM1 EML3 MAP1B
SLC35E1 ELL2 HK1 SLC1A4 CTXN1 ITGA8 PNMT RANBP9 HPSE2 ZNF580 PCSK5 KIF13B GNPNAT1 ALPK3 TIGD4 FOLR1 ARHGDIB SEPTIN3 LMO4 OTULINL IGLV3-16 PHYHIPL TIMP4 BMF AGPAT3
ALOX12B CALML5 KIF1A TTC9 IGSF21 OR7C1 RHEBL1 SACK1E CDH24 MBNL2 GBA2 DNAJC10 DNMT3A OR4S2 TNIK KEL TSPAN12 S100A1 CGRRF1 SEC24D MAST2 SLC16A6 PSME1 CHST1 SLC25A4
OR9A2 GPR50 CLCN2 DYNC2I2 SACM1L OTOR DYRK2 ENTPD6 ZNF33A MARS1 SLC35H1 TMEM59L IKBKB MAPKAPK5 TNFSF18 ZER1 ZBTB5 TUSC2 ZBTB4 TM9SF3 RASA2 ZSCAN4 TST SLC26A1 CNOT8
ZCCHC3 PLA2G3 ZCCHC9 MANSC1 USP6NL CHPT1 RELL1 TGFBR1 SERPINI1 ACSS1 RUFY2 CYRIA GANAB CAPN8 HMHB1 ST3GAL4 KCNH8 ATP2A2 SECISBP2 ANAPC5 SFTPA2 FIBCD1 NCKIPSD CDK2 ATP6V1C2
RNF152 FZD3 LNX2 PDK1 ALDH18A1 OR6W1P SLC6A8 SKP2 CCDC88C PIGG SLC16A13 VPS54 GALNT7 ZBTB34 TCL1A GPR137C DLG5 LSS TBC1D10A MASTL BCL2L1 NEBL ALG5 B3GNT7 REEP3
DGKQ CHRD OVGP1 IDE EEIG1 NETO2 RNF133 SH3BP2 PSME4 GDI2 NKIRAS1 ABCB6 CPEB3 OR10G8 RELN DCTN6 FOXO4 CENPK EPHA7 TREH OR5AP2 GPRC5D NUDT10 PLXNB1 ZDHHC6
TSPAN1 NCOA1 GABRG2 BTAF1 PROX1 TMEM135 ZNF552 SLC10A7 KIF3B SLC12A1 SLC2A10 AHR TNFSF15 ATOH1 SOX11 M6PR REEP4 RNF141 ALOXE3 ITPKA MDK TUBB2B DLX5 PRELID2 TEX15
MS4A6A PRAMEF6 LGALS4 CMTM8 GNLY WNK2 CELSR3 PYDC1 TESK1 STARD4 PPP1R3D CD63 ATP2A3 GINS1 ITFG1 CD48 RASL10A ALG3 HDAC1 SAR1A IL17RE CAP1 TENT5C ERGIC3 HOMEZ
FAM43A GP1BA HECTD3 GLT6D1 SLC30A5 PAG1 RPS6KA5 OR10W1 UGT2B10 LTB4R SERPINA10 UNC5B FBLIM1 ZMIZ1 GOLT1B LMO7 P4HA2 RHBDL3 HR ZDHHC18 SREBF2 LPL CREM MOAP1 VAV2
G6PD BCL2L11 HOXC10 SENP1 RNF34 FMR1 TRIM14 KIF5B GFPT1 PLA2G4F OR13C8 CFAP92 INPP5F SSBP2 MGAT4C SYNJ2BP UGDH B3GALT5 LRRC20 QSOX1 MLH1 POMT1 GADD45G CYFIP2 POLQ
DUSP4 CRIPT KCNH3 GPR157 ARHGEF19 FDFT1 SLC12A3 LONP2 ENPP3 PDCL KRT32 NECAP1 ERO1A CUL3 GAL3ST2 HMGB4 SCCPDH CELSR1 GLI3 PABIR1 ASAH1 PLLP IRF2 TAPT1 APBB1IP
BCAP31 PCDHB1 TCIRG1 PPFIBP1 CREB3 ZNF486 AOC2 PMPCB PITX2 SPATA2 MDGA1 KRTAP13-4 IGLV1-51 SLIT3 TMEM41B CBFA2T3 FFAR1 DIP2B CETN1 TMED2 UBE2B PAX3 MBD6 GALR1 ITPR1
DHCR7 OR7A5 PSAP LRRN3 MAL TMEM117 ADAMTS19 CCL13 NELL2 CYP20A1 COL5A2 RAB7A TMEM168 BAALC TOR2A ZDHHC16 CLEC6A DNAJC5G TMTC3 FOXP4 LRCH4 ZNF620 ZMYND8 CDC20B HBB
ENTPD4 SMOC2 KCNE3 ANK3 RAB30 SYT5 TMEM106B ZNF100 CTDSPL SLC6A10P MAX CASP7 CCNH ENTPD7 PMP2 WNT8B RASSF7 LMO3 ATG10 HYCC2 GTF2H1 DDIT3 TMEM106C CD163L1 CLDN10
ATP6V1G1 HMGCS2 APEH ADIG TMEM60 YIPF3 SLC66A1 PCYOX1 SLC7A1 SYCP2 ADGRV1 PTPN12 GPR21 ST20 FBLN2 POLR2H ERGIC2 PJA2 IGHV7-81 QARS GPC4 CRYGA GZMK SMCP TFF2
CNOT6 GPR146 GNAO1 ZNF682 HBE1 NANS EHD3 CGNL1 INSIG1 ADAM23 CCDC70 SYPL1 MTF2 CLSTN1 TSPAN3 OR3A1 ZNF17 PTCH1 P2RX4 TFF3 AP4S1 RAB28 CDC23 MARCHF3 DCK
ABO TCTN1 CXCL13 ATP6V1B2 MAN2A1 FGF7 LMX1B FKBP7 GPR27 SCN1B MESD AVIL AFF3 CACNA1B PTPRJ KRTAP3-2 COPZ1 UGT2B7 EPB41L3 GALNT14 PADI2 MN1 EIF1 LAPTM4A RGMB
UBE2V1 KLK12 GRIN2B EFCAB3 LNX1 BCL6 POMT2 IGSF6 PIGT MBD4 SLC1A5 GPX2 G6PC1 WAPL SNX13 WDR72 RB1 SLC22A17 ASAH2B FGF6 ATP6AP1 MLLT3 TRPS1 MGST3 OR6M1
FUT5 PCDHA2 SLC6A9 STK35 DOCK5 SLC17A6 PRSS8 PSAT1 FZD6 PDZRN3 KIF2A MASP2 AGR2 GDPD3 L3MBTL4 GRAP2 PTHLH MMP11 CORO1A BAZ2A OR51B4 SPSB4 POLE CCDC12 SPINK6
OR6C76 NUDT12 DDX5 SYS1 CYBRD1 NAPB CAPSL CDKL3 LSM8 DHCR24 HK2 SESN2 GLB1 TIAM1 CDSN ACTR1B PCK2 BCAT1 SEPTIN2 KCTD16 FSTL4 OR1I1 PPIF CKAP4 AQP3
FASTKD5 LHX4 WEE1 AOC3 CNKSR1 PLP1 EPB41L4B CCDC6 LYZ NAT2 LYPD6 KRTAP3-3 TEAD3 VASH2 POLR3A GPRC5A NXPH3 SPOCK1 PCDHB6 LMCD1 NLRP13 WDR35 AR BACH2 SORBS2
ZCCHC2 VPS26C RPAIN OR6S1 CLIP1 PHGDH ATAD1 ATN1 USP2 ACO2 L3MBTL2 SFXN1 TRIM32 NPC2 HOXD12 PLEKHB1 AKAP3 GJA9 CAPN13 CITED1 TBC1D9 PCDH17 PRDM11 MS4A12 TMTC4
OR1L4 SEC23A SLA2 PHTF2 DNAJC1 CCNY SLC39A2 E2F1 TEKT5 STK38L OR52E6 CAND1 HBP1 LCMT1 RCAN3 LAPTM5 RAP2A ZCCHC8 SLC5A12 TBCEL PARP8 KRT80 ACTRT1 VAV3 SPRR3
ATP8B1 RAB24 RAB5B NRBP1 TSG101 STT3B SLC28A2 FUT3 OLFML1 WAC SLC31A1 STOML3 PPFIBP2 IFNG RAB10 ERBIN PFKL EFNA3 TUSC3 MINPP1 RASEF ITGAV ITGA2 EIF4E3 MDH1B
TMEM185A CEACAM20 RHBG FBP1 PPP2R2B CRTAP KLK10 PPARD ST3GAL1 SUPT7L SUMO4 IGFL3 OR7E91P SEMA3C WDR37 DAO TAFAZZIN ELOVL7 GPR26 LDB1 ZNF543 PHKB PLCG1 TRDMT1 BCAM
FURIN SURF6 PCDH8 TOX2 PIP5K1C DCD RNF44 FBXO10 CD4 FAIM2 AKR1A1 CTNNA3 EPB41L4A ENTPD2 PLPP5 E2F7 PANK3 FGFBP3 TSPAN13 RASGRF1 NFATC2 FRMD4B MKRN2 PAPOLA FBXW2
TTC6 CKB DOP1B DNAH5 KRTAP8-1 KRTAP19-5 GARS1 CLIC3 CXXC5 IL1RAPL2 TKTL2 SPACA1 NUBP1 OR1A1 CIAO1 PBX3 ZIC1 CCDC125 RNF4 NANP CBX6 RSPRY1 ANKRD30A CNNM2 CNOT2
PEX13 NDST3 CALU ZNF232 POLN COPE CERT1 HSPB6 KRTAP19-3 TMEM161A ETV4 RFXAP SLC10A3 SEMA4C LIMCH1 OR13H1 HEATR3 TXNDC15 TC2N MED28 LRRC2 OR5W2 G6PC3 DNAJC18 ASB5
NEUROD2 PLCB2 WIPI1 PANX1 SLC4A8 OR5M3 DOLPP1 RPS23 SLC7A10 GALNT6 SIX1 CCNYL1 SCNN1A IARS1 IFNA6 GRM5 CADPS2 ZNF586 ATP2C1 CANX ALG2 OR51F2 TGM1 BTNL2 IMMT
DVL3 PRPF39 EFCAB5 ZNF253 TRIM36 ZNF254 MACROH2A2 TBCB VEGFB MED31 CST3 GORASP1 RAPGEF1 LUM ZNF419 TMEM179 FOXP2 PDE4D ATRNL1 EYA1 OR51L1 TRAM1L1 TIA1 PRKCQ EDA
SLC35B2 SYTL1 GIN1 ACAD9 KATNB1 SLCO6A1 HAPLN1 OR10AG1 P2RY6 ISG20 NECTIN2 PCYOX1L KL CPD KCTD8 AP3S1 NAALADL2 YAF2 DPEP1 SMAD6 ARL1 ISOC2 OR9G1 CLDN4 SRM
MLNR ZNF33B CTSA PGLYRP1 CRAT SEC24A CASQ2 CCDC92 ACOXL CISD1 PCGF3 CUZD1 EPM2A SLC35A1 LCE3C XK PRRC1 TGM3 OR5P3 MYF6 SIGLEC12 MARCKSL1 KERA SEMA3F SETD3
CD320 CBLL1 KBTBD4 KCNJ6 LIMD1 DUSP9 CHFR CBLN3 KCNN2 OR4F5 ALOX5 KIF3C RPS24 NXT1 RAB33B TAAR5 LAS1L TUBA1A ANKMY2 VKORC1L1 ATP2C2 FASN ZBED3 SUPV3L1 F8
H2BC15 ELL FBXO7 MLLT10 RABEP1 F2R SLC25A46 ODF2 WNT4 P2RY13 SP6 ZMYND11 FOLH1 TXNDC9 MPZL1 KLHDC2 ING3 INVS TMCC1 PTGDR PPM1B AASS TBC1D8 GNPDA2 HOXC9
HGSNAT PLEKHG6 DOLK NUDT4 SQLE ARRB2 RGL3 BLMH NRTN YME1L1 DAD1 MCAT PLCB4 AGA ASXL1 STK4 CLEC4A CCL21 KLHDC3 SFMBT2 SLC25A13 FUT6 SPRYD3 DNAH10 TNS3
HSD17B7P2 BMI1 ASXL2 GPR37 IRAG1 MIER3 CA8 CDC123 SURF4 S100P TEDDM1 RIMS3 CRIP2 TCHP AP3B1 TJP3 PPWD1 DPEP2 BNIP3L ZDHHC9 PCDHB7 FBXL9P DYRK1B TMOD1 PRPF31
KNG1 DNTT ELOVL6 WASHC4 RNF213 UNC93B1 SULT2A1 SLC35A3 SNRK CYB5R2 SORT1 TMEM45B CRYGB FARP2 SERTAD4 PFN2 SLC24A3 PRR15 GLIPR1L1 SH3BGRL2 SSR4 CDC42EP1 MCF2L OR5A1 KCNMA1
TXNDC16 OR51A7 BSCL2 FYCO1 ATP6V0B TRIM24 CGN PLPP7 KLHL23 RAB14 ZPBP2 ZNF460 EFEMP1 PTPRU OR5A2 LHFPL1 CSNK1E PPM1L RFESD E2F6 HES1 PTGR3 HACD1 MPZL3 PAM
MAP3K1 TMEM63C FOXP3 TSPAN15 SPRED1 FAAH2 RAB36 MOV10L1 UBC ANKRD33 TEX11 MYO7A TTYH3 TMEM186 MTFR1 PDIA6 SPATA6 ZNF681 ANKS6 TSPAN16 IPO4 EPHB3 H1-4 SPATA9 TMEM25
ZNF154 FBXL16 PLCB3 FUT8 PAGE1 VDAC1 ANKRD39 TMEM121B NUP42 NTN4 CD276 PPP6C SLC9A2 ELMOD2 FMNL3 ZNF782 OR1J4 FAM110C SYT7 NECTIN4 SATB2

Low expression (1362):
DARS1 NSMCE1 XPO5 POLR2L NSD1 CCNE1 CREG2 SRRM2 ERCC3 FAIM IFNAR1 ZNF496 CD99 ZNF71 HEMK1 ACAT2 ATR HEMGN NCOA4 NEK6 IWS1 STX4 WDSUB1 CCDC50 ATP5MC1
LPP XRN1 GTF2H5 MYL3 SULT1B1 SAT2 TSPAN4 OR8K3 CLTRN PHF11 OR2V2 LEO1 ZNF383 PCCB GSPT1 SIAE LALBA HELB PANK1 GIP TREML2 PADI6 SNTA1 PPOX BGLAP
INSL5 MAD1L1 NAP1L4 TANC1 QTMAN UTRN IMPACT MUCL3 AGTRAP MRPL21 LRCH3 WDR33 NLRP10 ATP5F1D RIOK3 TM4SF1 ZC3HC1 JCHAIN H2BC26 HEXA TPM4 CCDC124 ABL2 AK3 SNX1
NENF DECR1 NDE1 NOSIP SCGB1D1 NXPH2 ANKRD55 NOMO2 TRGV3 SIRT5 RAP2B SDCBP ABHD14B NOMO3 PKD2L2 DNASE2 SERPINH1 KLHL12 TM4SF18 DECR2 CAT TCEAL6 TRADD HSPA6 PIGY
BSG SMS YY2 ZAP70 CES2 MIB1 GSTO1 TBL3 MAPKAPK2 APOO PEX12 MARCHF7 H2AC25 PGM1 SLC16A2 TBCE ZMAT5 TLCD5 IMP4 CREBBP PLK1 LMNA MTMR11 UBAP1 FLYWCH1
GPKOW ZMYM1 FASTKD1 PDHA1 ERCC1 ARRDC2 MEPE TYW3 CHCHD6 NOTCH2 MRPL24 WWTR1 MAPK8IP3 MEA1 TSPYL2 MRPL9 EARS2 PRKCE GRWD1 RIC8A CDC34 CHD9 NUMBL RTN2 SAP130
PKP4 MRPS12 NR1H3 SMARCAL1 HOXA7 CORO7 PPIL1 AKAP8L EIF3CL R3HDM1 MBTPS2 AARSD1 RAD50 MAP3K2 HIBCH KIFAP3 FCHSD2 IFITM2 TAF2 ELOB CCR10 CHMP5 PEX10 MGAT5 SGF29
PPP2R5D USE1 FBXO4 LYPLAL1 PIP4P2 CANT1 MRPL28 TAF10 IL17RA KISS1 KCNN3 EIF2B3 FOXK2 CST9L RFT1 ARL4D ATP6V1G3 UBL7 NUDT6 NSF DRAP1 NEK9 PHC3 TENT5D RMND1
CD74 PSMD14 ZKSCAN3 WNT11 HIRIP3 OR5M9 AFG1L PSTK ZNF875 UFC1 COMMD1 GTF3C1 RIF1 SNRPD2 GPR39 METTL5 SF3B4 KATNA1 AKAP1 SAMM50 SCNM1 SLTM TRIM40 RAB31 AMMECR1L
RNF169 EDARADD CRISP2 LRFN4 GSTM2 STAT3 NME2P1 DGKE XPO4 RCL1 PPM1J RTN4RL1 KRT79 KCNS1 AURKC NTHL1 ADAMDEC1 CDC42BPA BTN2A1 MTMR6 SRC SLC49A4 TDRD3 UBR5 MBD5
ANKRD45 LGTN SLC10A2 MICAL3 KCTD5 AADACL2 ITGA5 TOR1AIP2 TNFAIP6 KPTN BCL7C ADPRS SS18 ME1 ECHDC3 SCPEP1 SLC18A2 EIF3H ALDH1B1 SLC60A1 TLR10 MGST1 SPAG16 ZNF777 USP45
RAB3GAP2 MRPL10 PIK3CG OR8U1 RAB3GAP1 ARMCX1 TFIP11 RBBP6 TRIM68 IFITM3 TREML1 SPARCL1 TRAF3IP2 ZSCAN12 UBTF NBN KLHL3 MRPL23 RBM43 SCLT1 GSTK1 OCRL FADD GPR12 GSTA4
KRABD5 LAX1 PPFIA1 TMEM154 DNAJB4 ZMYM5 GNE ZNF461 JAK1 NDUFAB1 DHX34 MTFMT DDX28 ECSIT INSL4 ZNF148 ASL TBKBP1 PLSCR1 HMOX2 ABHD14A KIT HOXD10 DEPDC1 GANC
NNT MRPS22 CDH6 FAM86B1 PNPO NDUFB9 SIRT3 OSM IFIT3 UNC45A OR2F2 PTPRQ EEF1AKMT1 STAT6 CTSW ZC3HAV1 GCLC RIGI ZNF532 CD44 TUFM MED18 RANBP3L NUBP2 LGALS1
ASPM ACBD3 EPC2 PRPF40A S100Z STAT2 KIF25 MRPL40 TRIM60 LPIN3 MRPS6 PFKP GALT NEUROD6 CHRNA10 CIB1 PRR11 EIF3G TRIM38 C4A SLC30A8 CDC20 CCIN ZNF205 KLHL31
CTSH NRBP2 TBC1D5 APTX MTG1 HDDC2 ZNF22 OR2M3 C1QA GCSH ZFAND2B GBP6 ENDOD1 ZCWPW1 TRIM66 SEC16B TMEM51 OXT RRP15 RUVBL2 FANCB SLC41A1 NDUFA1 ACADL RBM4
NTAN1 RSBN1 STK32B BET1L OSBPL9 CCNT2 PEX3 SQOR FBXO31 OR8K1 FGFBP2 LTO1 TARS2 HMGN3 PDGFRL WDR59 MRPS24 MRPS10 CYC1 FBXO3 ABCC1 PML NDUFB10 PLAC1 EVI2B
TRIP4 DEFB115 PSMD8 BIRC8 FEM1A EIF3K AKR1D1 TRIP6 ALPL TTC5 E2F3 HOXA5 ABI3BP NFX1 TAF12 PPIC ALDH16A1 SCG5 PLA2G2F CYLD MRPS23 IL23A TCEAL4 MRGPRX3 DCHS1
NIT2 TLE5 RASA3 HEATR6 CD1E RGS19 NUP37 SLC25A26 TPRXL PDCD7 COLEC11 TEC OR9A4 EREG LRRFIP1 MR1 ZNF333 THADA BRMS1 OR4K5 RRN3 ADH5 TTC21B PLA2R1 EXT2
SUCLA2 DDT FIP1L1 JAK2 ABCB8 MLH3 ATP1A2 UBR4 POLR2D ZNF331 HPR BCKDK MAN2C1 YJU2 SPAG8 PHKA2 CEPT1 TCEAL3 BACE2 ZNF567 RBM42 OSBPL1A FRS3 POLR1G KLHDC8B
PMS2 IL17C PDGFC FNDC4 TCEAL2 PRX CCDC137 RSL1D1 MATN1 CRISP1 NFYC GMPPA TMPRSS11A RNF8 GLI4 RHBDF2 RPUSD3 MBIP DOHH ACTL7B COPS4 SPTBN1 NHS CENPE CUL7
PSPC1 HGS RPL24 SHARPIN NLE1 PARN RCOR1 OR8G2P ZNF512 SNX10 DOK5 GALK2 NOL3 CHD3 USF2 USP31 FBXO9 TEKT2 TSNAX UTP20 CD8A CYB5D1 STAM2 DAPK3 NEK2
OGFR KBTBD3 MAGEC1 PNPLA8 KCTD3 C1RL DISC1 MRPL11 CCDC74B CTNNBL1 PLA2G5 KCNIP1 ICAM3 ZNF585B MRPL41 CSTF3 ASTL BANF1 SNF8 GJA1 ZNF618 FNBP4 OXCT1 PPP1R9B NRG2
IFT88 KCNJ8 IFI35 DISP2 SMAD3 ANKRD29 USP40 CYTL1 OR4F3 NPHP3 ERCC2 DMC1 NOL6 SUPT3H MKS1 IL3 MEIS3 EDN2 CFI GSTM4 TAS2R50 DISP1 POLRMT BOLA1 CDC73
PRELID3B PTGER4 RBBP5 AQR TMEM17 CAP2 ARMC7 THOC7 FCRL6 DTX3 SCN5A TBX19 CEP68 KRTAP15-1 CRYZ NARS2 PGBD1 PTN VENTXP7 HS6ST1 KTN1 PDLIM5 PARP4 CRHBP PDCL3
FKBP9 ZNF574 CCDC26 BAK1 MSGN1 TPRX1 PPIE AATF SAP18 RRAGA CLIC5 ZBTB44 SNW1 ETV7 IL17A TSPAN5 CARD8 FBXL18 NRAS THEM4 ALG6 ITIH1 CCDC85B DDX53 BEX1
HSD3B2 CRYZL1 TSHB TNFAIP2 TALDO1 HSPB1 CBR3 AK5 POLR3C SH3BGR AP3S2 CHD1L POLA1 DNAJA1 NMRAL1 PFDN2 SAT1 VAX1 B4GALNT4 COX7A2 PCDHB18P SLC23A2 RBM45 ELP2 OR52K1
NUBPL TIPIN MNAT1 MCTS1 STARD13 VAMP4 EGLN2 YIF1B CHM DDTL ZPBP CASC3 ZNF768 ZNF281 TRIM25 NUB1 PALB2 PDZD11 SRF OCM ENAH HYAL4 RPL19 RGS20 CCDC74A
TBCCD1 TRIM56 RNF126 PLSCR2 ULK2 TMIGD1 AP2S1 GPR17 NEU2 RBBP8 SCFD2 NUDT15 DHPS CAMK2D GCDH TMEM41A ZNF397 NUDT13 TMEM169 SCP2 CDCP1 AMT RPS11 ANKRD13C-DT IGKV1-5
RUSC2 ETFA AKAP13 TRIM69 FHL3 COL24A1 UBE2L3 SGCG RNF14 KCNE2 PARP1 CIAO2B FGB CDAN1 TP53I3 SPAG5 MRPL51 MMRN1 AGT SMU1 TTC27 LGALS8 PPEF2 HEATR1 GLP1R
GBP4 CYP4F12 RPUSD1 PRR16 ACOX2 TIMP2 SUPT16H HOXB8 IARS2 FAHD2A FYB1 SPAG9 TCAF1 ZNF174 COL18A1 LSM10 ALLC STYXL1 RNF40 FBXO43 SLC8A1 CSTF2 ZYG11B FLACC1 PSEN2
IGKC CREB1 HPS1 RAD21 WDFY3 PYCR3 TAF1A ZNF219 KIF14 LZTR1 ZNF565 DRC3 RPS15A NHLH1 NFAT5 FCRL3 UBE2Q2 PRDX5 CD59 ZFYVE28 PRLH NOTCH1 BTN2A2 FLYWCH2 SCRN2
HTR3D ZNF517 ARHGEF11 IGLC2 ACOT6 VPS13B RAPGEFL1 ZFP37 FCGRT MELTF SMPD4 PRKG2 SLC2A12 WWC3 GSTM1 TMEM14A MTRF1 CDC5L UQCRC2 TOR1AIP1 H1-9P IL36R RBP1 ZNF527 TSHR
NOL9 SRP68 P2RY14 NUCKS1 PHETA2 RBM15 KCNK13 MSX1 PNLIPRP2 FAHD2B HOXA3 PCDH18 PNKP BORCS5 AP2A2 HTR3E PRMT7 RPAP2 IL5 NBPF15 ERAL1 SEPTIN12 MTX1 KLK7 MRPL18
ZRANB3 TRAPPC2L ANAPC10 ZC3H11A SCAF1 PMVK MIX23 CHST9 FCMR FZR1 GEMIN6 MXRA7 ABCC3 HSD17B1 OCEL1 NUDT2 TCP1 IL31RA VPS4A PKIB NOB1 OR2G6 PDE1C RASSF5 THAP4
HAND1 ATG7 RIPPLY2 ZNF391 SF1 NCR2 CTTN NBPF10 SF3B5 UGT2A3 FAU OR11L1 RAB6B LRIG2 RCN3 ACTG2 NDUFS6 SCN2A MYNN CYP3A7 SCN3A ZBTB38 THAP7 ART3 BRCA2
RSAD1 CLEC4F GBE1 BFAR PDE5A GRAMD2B FAM124A IFIT2 ZBTB2 NEDD9 ZSWIM2 PECAM1 HERC6 CCR8 ASS1 UTP11 HOXB13 SRY LMNB2 USP32 SLC26A10P IFT38 CRAMP1 CDC16 ANGPT4
DTWD1 PKN3 BUB1 COLEC10 KRT20 TMEM145 RBP3 DLG1 GNAT2 LY6G6D CENPF STEAP3 PIH1D1 PHB1 CYP7B1 CERKL SAA1 CRLF3 LUZP2 CD28 OR10H3 LY86 MYOZ1 CDKL1 PSMD10
LRRC61 OR10J1 MRPS18C ERMAP QTGAL PLD5 TRIM17 DSG2 TLN2 AURKA NOP53 ARSJ RHOJ TCF7L1 IL13 CLRN1 SLCO4A1 TAF4B PACSIN1 KIF18A FBXL19 GGA2 B4GALT1 LIN9 IL4R
ZNF573 TRAF6 RAET1E RPL18 MDC1 GNG4 GRID2 EGR1 CCL25 UBFD1 SIN3B CCDC93 FTO MCF2L2 CLK3 SMAD7 TOP1MT CRIPTO KIAA1328 VPS45 ZXDA SNAPC1 LHX9 LILRB5 ACVR1
MRPL55 MRPS11 NME1 KRTAP3-1 BLTP2 WNT3 RUBCN STXBP4 CDC7 SMC1A KCNA5 LCT ZNF593 ZNF516 USF3 TMEM171 VCL GADD45GIP1 SART1 CSK TIMM50 MRPL4 USP13 GPATCH2 IQCC
SPATA16 KCNA10 DYNLT3 WWOX ACTA2 COX6B1 SLC24A1 NFIX F2RL2 NPY CALCOCO2 RBM38 CBLN2 RFTN1 DNAI3 SSPN LRRC7 CLLU1-AS1 HEPACAM COG4 SPG21 RPGR S100A7 PSG3 ZKSCAN4
PTPRC CSAG4 HCCS SIGIRR HPS4 CLDN16 CRYBA4 ARHGAP11A ZMYND10 ZBTB47 ADRA1B OTUB2 MAP3K14 MTHFD2L CAMKV MYL6B PRMT8 ADAR RPL27 MT3 SDHC QTRT2 MBP RPE65 ZNF607
LRP1 PSMC3 CHRNB4 ATP2B4 NEK1 FLRT2 STAG2 AARS2 CUTA TMEM177 ABCF2 FNBP1 IL12RB2 NRF1 OTUD7A EDC3 ATP10B MRPS15 MYT1L DMAP1 CXCL14 DTX2 H4C7 OR10AD1 NFU1
PIK3CA NIT1 ZNF558 COPZ2 CACNB1 IQCH PFDN4 ZNF451 ELP4 BLID OR2C1 STK32A LXN CABYR ARHGEF4 SERPINC1 GTF2F1 RHBDL2 ADAM21 HDHD5 ALDH1A2 TPST2 SMARCA1 MECR FBXO17
IGSF10 ACTL6A HLTF HERC2 B3GAT2 NEK10 CAPZA2 NLRP11 NFIC CDKL5 CSTL1 ENO1 UCHL5 FOXR1 WDR64 WDR45 BCL2L13 METTL8 GPRC6A IAPP APEX2 ZNF546 THNSL2 CACNB4 TELO2
OR51G1 MFN1 RLBP1 FOXE3 IFT74 CDCA8 ZNF674 FMNL2 DPYD GAD1 CIZ1 FMOD STAG1 ELOA3BP STK3 LRRC52 NOC2L HCP5 OR2B11 TSC22D2 PARP6 KIF4B CA4 INTS12 ADORA2B
GYG1 FDXR CTSC PHKG2 PGM2 GLS NDRG3 HTR5A SEMA3G SLC6A11 CHST3 FCRL1 RND2 ANGPTL7 SMARCB1 SPAG17 GFPT2 SYT12 CWC15 ARHGDIG SPIC RBMX2 LMX1A CCNDBP1 CHRNB3
KIF22 PLSCR4 PDZRN4 MAD2L2 PARP10 HOXA6 DMP1 APOOL WDR77 NAT9 HSCB BOLA2 IBTK MRPL2 CEP350 DPM3 SLC15A2 PTGDS TMEM14B MIPOL1 CCNB2 RASD1 SNX6 AFAP1L1 ANXA10
NDC80 KCTD14 CPAP CSRP3 FRMD8 DDX10 TECTB P2RX5 MAP2K5 HOXA2 WDR17 TAFA1 ENAM NBL1 RUNDC3B GPRASP1 COX6C ZNF41 IGLV6-57 MYLK ZFP2 GARIN4 FMN2 NMB RPP40
CXCL2 RUVBL1 EVC ADRA2C PRRX2 TSLP KLF2 HSP90B2P RBM24 SLC33A1 INTS1 TCF7 NME5 SH2B3 ABCB1 GGT1 LAMA4 MAP2K1 SLC2A2 TCN2 SERPINB9 UGT8 PFKFB2 OLFML2B VCAM1
RNF175 CASP10 TMOD3 DNAJC17 DLG4 CARD6 DNASE2B S100A3 FXYD6 THAP12 FTH1 PTGS1 HERC5 PSKH2 STAT5A CAMK2B TBR1 SNRPC TLR7 FMO5 SALL2 SPINK7 CXCL11 NINJ2 SYT14
GK WIPF2 PIN4 ABCG2 LIX1L SOD1 FSTL1 ZNF212 CBX1 POU6F2 HERC2P2 LYVE1 PHKA1 TRPC3 TRIM22 BMP7 ASB14 CAVIN1 APOD RFC1 CCDC80 RSF1 TRO ZMYND12 CTNNBIP1
HRH1 TIMM10 ZSCAN18 FABP5 ARL11 CES3 CHRNB1 TOX PON3 TCEAL9 NT5DC4 KIF2C PRRX1 DNM1 CSF1 SMO SORCS2 DLC1 STEAP4 CD22 GGT2P CP MSN IGF2BP3 IL7R
ATXN7L2 PALM GLIPR1 OAS2 PDE4A CCDC144BP EIF3I PROS1 LRRN2 LOX GBX1 AKR1B1

Set: SUM185PE
